RP11-170L3.8
Homo sapiens, miEAA, NPInter mature

microRNAs (50):
hsa-miR-369-3p, hsa-miR-301b-3p, hsa-miR-145-3p, hsa-miR-190a-5p, hsa-miR-190b-5p, hsa-miR-31-5p, hsa-miR-130b-3p, hsa-miR-363-5p, hsa-miR-18b-5p, hsa-miR-181b-3p, hsa-miR-655-3p, hsa-miR-199a-5p, hsa-miR-106a-3p, hsa-miR-135b-5p, hsa-miR-340-5p, hsa-miR-92b-3p, hsa-miR-33a-3p, hsa-miR-199b-5p, hsa-miR-33b-3p, hsa-miR-532-3p, hsa-miR-4262, hsa-miR-543, hsa-miR-200a-5p, hsa-miR-367-3p, hsa-miR-138-2-3p,
hsa-miR-4458, hsa-miR-192-3p, hsa-miR-141-3p, hsa-miR-299-3p, hsa-miR-4735-5p, hsa-miR-25-3p, hsa-miR-4500, hsa-miR-1271-3p, hsa-miR-92a-1-5p, hsa-miR-410-3p, hsa-miR-19b-1-5p, hsa-miR-136-3p, hsa-miR-506-3p, hsa-miR-501-3p, hsa-miR-455-3p, hsa-miR-487a-3p, hsa-miR-182-3p, hsa-miR-154-3p, hsa-miR-96-5p, hsa-miR-502-5p, hsa-miR-296-3p, hsa-miR-215-5p, hsa-miR-5195-3p, hsa-miR-18a-3p, hsa-miR-335-3p
